wrinkly skin syndrome
Danio rerio, Alliance of Genome Resources disease annotations

A syndrome characterized by sagging or wrinkly skin, reduced skin elasticity, delayed closure of the fontanel, typically mild developmental delay, and variable other skeletal, neurological and facial features that has material basis in homozygous or compound heterozygous mutation in the ATP6V0A2 gene on chromosome 12q24.31.

Identifier: DOID:0112171
Synonyms: WSS
Parent terms: is a autosomal recessive disease; is a syndrome; is a cutis laxa
Evidence codes: IEA electronic annotation

Associated genes (2):
- atp6v0a2b (ATPase H+ transporting V0 subunit a2b): implicated via orthology, IEA based on ATP6V0A2 (Hsa)
- atp6v0a2a (ATPase H+ transporting V0 subunit a2a): implicated via orthology, IEA based on ATP6V0A2 (Hsa)
